Organism: Homo sapiens
Source: GenCC gene-disease validity submissions

Genes (1):
- FECH (ferrochelatase): definitive (autosomal recessive, ClinGen) PMID:10068685 PMID:16385445; strong (autosomal recessive, Genomics England PanelApp); strong (autosomal recessive, Labcorp Genetics (formerly Invitae)) PMID:20105171 PMID:23016163; definitive (autosomal recessive, Laboratory for Molecular Medicine); 1 more

Disease: protoporphyria, erythropoietic, 1
Identifier: MONDO:0008319
